LINC00161 (long independently transcribed non-coding RNA 161)
Homo sapiens, LncTarD

Positively regulated targets (2):
- IFIT2 (interferon induced protein with tetratricopeptide repeats 2): Osteosarcoma, ceRNA(miR-645), chemosensitivity(+);apoptosis process(+); PMID 27609068
- MAPK1 (mitogen-activated protein kinase 1): Ovarian cancer, ceRNA(miR-128), chemoresistance(+); PMID 30556928

Negatively regulated targets (1):
- PTEN (phosphatase and tensin homolog): Hepatocellular carcinoma, ceRNA(miR-21;miR-590-5p), cell proliferation(-);cell migration(-); PMID 29179215
